Organism: Sus scrofa
Source: Gene Ontology annotations
Aspect: biological process
Evidence codes: IBA biological aspect of ancestor; IEA electronic annotation

Genes annotated directly (3):
- GATB (glutamyl-tRNA amidotransferase subunit B): involved in, IBA; IEA
- GATC (glutamyl-tRNA amidotransferase subunit C): involved in, IBA; IEA
- QRSL1 (glutaminyl-tRNA amidotransferase subunit QRSL1): involved in, IBA; IEA

GO term: glutaminyl-tRNAGln biosynthesis via transamidation
A tRNA aminoacylation process in which glutaminyl-tRNAGln is formed by a tRNA-dependent two-step pathway. In the first step a non-discriminating glutamyl-tRNAGlx synthetase generates the misacylated L-glutamyl-tRNAGln species, and in the second step it is amidated to the correctly charged L-glutaminyl-tRNAGln by a glutamyl-tRNAGln amidotransferase.
Identifier: GO:0070681
Parent terms: is a tRNA aminoacylation
